Organism: Homo sapiens
Source: ChEA3 tissue library, muscle
Content: genes co-expressed with the factor in samples of this tissue

Co-expressed genes (300):
TBKBP1, NKG7, RSPO3, CD247, PRF1, RXRG, VDAC1, RP11-76H14.2, MRPL10, GZMH, ADRA2B, GZMB, CD1D, TMEM121B, CASP9, CD3E, CD52, HDHD5, BNIP3P1, PTGES2, RBM38, UNCX, LCK, VDAC1P1, P2RY8,
RASIP1, NDUFS2, EIF2B5, MDH2, DHRS12, MFNG, PITHD1, FAM149A, MRPL2, KYAT1, KLHDC3, UBQLN4, HCRTR1, NT5M, NDUFB11, SIRT3, PRKCH, COX5A, MID1IP1, THAP4, RP3-481A17.1, CTD-2015B23.2, RPIA, DMTN, ALAS1,
NDUFV1, BCKDHA, MRPL38, COX4I2, DCAF11, USF2, NUDT8, BORCS6, MTFR1L, FRS3, SNRNP25, C6orf136, CYC1, MTND3P10, TCF15, CYCSP41, FXYD1, ENDOG, CS, FRAT2, NDUFS3, RILP, TMEM143, SNRPEP6, SCMH1,
TLE2, AHCYL2, SLC25A11, MTARC2, RSAD1, TOMM40L, TRAP1, AC005336.5, PTPRCAP, SPDYE4, BOD1P1, HADH, S100A1, COQ5, NPM1P47, CLYBL, CD1C, KNCN, ACADS, AC087499.7, ALDH4A1, EEF1A2, RPP25L, GTPBP6, RP11-115A14.1,
ALDOA, KAT14, FAHD2B, FOXRED1, ALKBH5, SLC35E4, SAA3P, FBXW4, DNAJC4, OR2T11, DBNDD2, BAG1, GLULP3, GOT2, ANP32AP1, MRPS24, XPOTP1, CRAT, GPIHBP1, COQ9, RNF5, CCDC69, DNAJB2, RGS14, CACNG6,
NDUFA10, NDUFB10, SDHA, SCN1B, ECH1, HSD17B8, DNAJA3, ASB12, NOL3, CHCHD4, MACROD1, GSTM4, DMAC1, UQCRC2, CTB-161J7.1, CERS1, PMF1, IDH3B, PDCL3P1, PLAAT1, TRGC2, CCDC28B, ATG4D, SLX9P1, DYNLL2,
ALKBH7, ORAI1, GIMAP7, AC007677.2, DENND4B, KLHL14, PPM1J, PWWP2B, RP1-169P22.2, BZW2, PPP1R16A, FAHD2A, MRPL34, MRPS18B, MECR, HIGD1B, RPL12P9, GOT1, AC018712.2, MAP6D1, SAMM50, LRRC20, SMDT1, MESP1, NTF4,
TMEM273, GAMT, LMO1, ESRRA, PTP4A3, ECSIT, QDPR, GRK2, TUFM, NKAIN1, ASB13, UBAC1, SCN4B, UQCC1, AE000658.25, CHCHD10, PEX7, ARX, STARD10, ACO2, PPP1R1A, UBL4A, TAFA4, RPL39P29, KLC4,
DCXR, ZNF784, PTGES3L, NFS1, FBP2, RP11-64B16.2, CA4, FHOD1, ACAD8, NUDCD3, IGKV2OR2-1, HDAC11, ST3GAL3, HLA-DMB, GIMAP1, BCAT2, UQCRC1, C3orf18, FASTK, IMMT, SDR39U1, COX6A2, MCRIP2, FOXO4, CTD-2528L19.3,
IMPA2, MAF1, DENND1C, LIN7B, SEMA4D, HRC, NOXO1, DVL1, MAP3K10, TMEM201, RP11-1094M14.7, HLA-DPB1, PANK4, ZNF672, IL17RC, IDH2, SMTNL2, C19orf38, TAFAZZIN, MRPL2P1, ATP5F1D, PHYH, DEXI, GRSF1, AIMP2,
C11orf71, ATPAF1, MRPS9, ZNF511, ECI1, DECR2, VDAC1P13, UNG, HAGH, SPATA24, MRPL15, RGL2, HLA-DRB3, CD3D, STBD1, REPIN1, KCNIP2, CD300LG, GCDH, ATP5MF-PTCD1, GIMAP6, PREP, MYADML2, UROS, IDH3G,
TRBC1, COQ3, TACO1, ACHE, FUZ, INTS4P2, NDUFAB1, HLA-DRA, BCAP31P1, LDHD, PRDX2, NATD1, THNSL1, DHRS11, UQCRFS1, PEX5, ARF4P3, ACADVL, GSTK1, HADHA, SHISA4, DHPS, SH2D3C, PNMT, PDCD2L

Transcription factor: TBX21 (T-box transcription factor 21)
